microRNA set: SLC9A9
Species: Homo sapiens
Database: miEAA, miRTarBase mature

microRNAs (1):
- hsa-miR-124-3p
